# female genitalia morphogenesis

Organism: Sus scrofa
Source: Gene Ontology annotations
Aspect: biological process
Evidence codes: IEA electronic annotation

The process in which the anatomical structures of female genitalia are generated and organized.

Genes annotated directly (1):
- RBP4 (retinol binding protein 4): involved in, IEA

Identifier: GO:0048807
Parent terms: is a genitalia morphogenesis; part of female genitalia development
